Organism: Gallus gallus
Source: Gene Ontology annotations
Aspect: biological process
Evidence codes: IBA biological aspect of ancestor

Genes annotated directly (2):
- VPS16 (VPS16 core subunit of CORVET and HOPS complexes): involved in, IBA
- YKT6 (YKT6 v-SNARE homolog (S. cerevisiae)): involved in, IBA

GO term: vacuole fusion, non-autophagic
The fusion of two vacuole membranes to form a single vacuole.
Identifier: GO:0042144
Synonyms: homotypic vacuole fusion; homotypic vacuole fusion (non-autophagic); homotypic vacuole fusion, non-autophagic; vacuole fusion (non-autophagic)
Parent terms: is a vacuole fusion
